Organism: Homo sapiens
Source: Enrichr library Rare Diseases AutoRIF ARCHS4 Predictions
Set type: genes associated with a disease
Resource: https://amp.pharm.mssm.edu/geneshot/

Genes (200):
FGL1, C4B_2, APOC1, RPS6KA3, UNC5CL, NUCB1, AMN, RRBP1, APOB, A1CF, APOA2, SLC38A3, G6PC1, C1orf115, MOGS, MAN1A1, TMEM176A, MAT1A, ST6GAL1, PRODH2, ASGR2, MST1, FABP1, GBA3, ENTPD5,
F10, ILRUN, ALDOB, TMEM37, C3, APOH, C2, EPCAM, CYP2C18, GPC3, INS-IGF2, GJB1, CYP2C9, EPS8L2, PLA2G12B, SCGN, AMBP, ITIH4, APOC4-APOC2, TF, TMBIM1, RP11-407N17.3, RP11-903H12.5, TMEM176B, SURF4,
FXYD2, PHKA2, PAH, ESRRA, DGAT1, TJP2, USH1C, CDHR5, SLC39A14, ACAA1, F7, PCYT2, CIDEB, ITIH2, MST1L, TRIM15, MLXIPL, CDHR2, GLYCTK, CFI, UGT2B7, PTPRH, SLC2A2, FGA, AGFG2,
FGB, SERPINA1, ABCG5, KIAA2013, ALB, MST1P2, ACSS2, SEMA4G, SLC5A9, POR, TMT1A, FGFR4, C5, ACOX2, SERPINA4, CYP27A1, ITIH3, FTCD, FGG, RAB17, SERPINA3, MBL2, TGOLN2, UGT2B10, RBP4,
NR1I2, KHNYN, EPHX2, DUSP9, CYP4F2, HYAL1, GPT, SERPINF2, EPS8L3, HPD, VIL1, PRAP1, BHMT2, C8A, SMLR1, ASGR1, APOM, SELENOP, ALDH4A1, AHSG, HPR, ORM2, SEC16B, SERPINA5, RNF128,
A2M, BPIFB2, SAA4, PROC, EHHADH, EPHX1, CYP4F12, PCK1, ABCC6, SLC7A2, SOAT2, KNG1, OTC, ANPEP, HGFAC, CLRN3, CPB2, SLC17A9, HPN, C2orf72, SLC28A1, APOA5, ADH6, F2, SERPINA7,
CHDH, SERPINA11, ANG, HLF, FAM3B, PLG, APOC3, SNTB1, MOGAT2, SLC39A5, F5, ABCG8, SERPIND1, CCL15-CCL14, IGFBP1, PCK2, LRP5, CP, SLC37A4, ACY1, KHK, SEPHS2, ERO1B, C4A, ABCC2,
MTTP, ARHGEF10L, SLC23A1, ACSM5, FMO5, ITIH1, AGT, PIPOX, HGD, CREB3L3, CES2, NR1H4, CFB, ORM1, NOP9, ACSL5, TM4SF5, ORMDL3, UGT2A3, STBD1, VTN, F11, TMEM82, HNF4A, NR0B2

Gene set: Hyperinsulinism diffuse
